# DNA synthesis involved in mitotic DNA replication

Organism: Gallus gallus
Source: Gene Ontology annotations
Aspect: biological process
Evidence codes: IEA electronic annotation

Any DNA biosynthetic process that is involved in mitotic DNA replication.

Genes annotated directly (1):
- TK1 (thymidine kinase 1): involved in, IEA

Identifier: GO:1904860
Synonyms: DNA anabolism involved in DNA replication involved in S phase involved in mitotic cell cycle; DNA anabolism involved in DNA replication involved in S-phase involved in mitotic cell cycle; DNA anabolism involved in mitotic cell cycle DNA replication; DNA anabolism involved in mitotic DNA replication; DNA anabolism involved in mitotic nuclear cell cycle DNA replication; DNA biosynthesis involved in DNA replication involved in S phase involved in mitotic cell cycle
Parent terms: is a DNA synthesis involved in DNA replication; is a mitotic cell cycle process; part of mitotic DNA replication
